PMC9989206-Table2.XLSX-Merged-Up In MSC
Homo sapiens, Enrichr library Rummagene signatures

Study: PMC9989206
Set type: gene sets mined from supplementary tables of open-access papers
Resource: https://rummagene.com/

Labelled up (80):
- FYTTD1 (forty-two-three domain containing 1)
- OSBPL2 (oxysterol binding protein like 2)
- SUMF1 (sulfatase modifying factor 1)
- GRSF1 (G-rich RNA sequence binding factor 1)
- NOC2L (NOC2 like nucleolar associated transcriptional repressor)
- RSPRY1 (ring finger and SPRY domain containing 1)
- SDHAF2 (succinate dehydrogenase complex assembly factor 2)
- ICAM2 (intercellular adhesion molecule 2)
- IBSP (integrin binding sialoprotein)
- SDSL (serine dehydratase like)
- SH3BP4 (SH3 domain binding protein 4)
- CYB5R1 (cytochrome b5 reductase 1)
- SERPINF1 (serpin family F member 1)
- GNAI1 (G protein subunit alpha i1)
- LDAH (lipid droplet associated hydrolase)
- GPSM2 (G protein signaling modulator 2)
- QPRT (quinolinate phosphoribosyltransferase)
- MICU1 (mitochondrial calcium uptake 1)
- SLC38A5 (solute carrier family 38 member 5)
- SESN2 (sestrin 2)
- MPZL1 (myelin protein zero like 1)
- CXCL14 (C-X-C motif chemokine ligand 14)
- DIP2B (DIP2 acetate--CoA ligase B (putative))
- PNPT1 (polyribonucleotide nucleotidyltransferase 1)
- TSPAN13 (tetraspanin 13)
- SLC25A20 (solute carrier family 25 member 20)
- PRCP (prolylcarboxypeptidase)
- NPR3 (natriuretic peptide receptor 3)
- PLA2G4A (phospholipase A2 group IVA)
- PANX3 (pannexin 3)
- PHOSPHO1 (phosphoethanolamine/phosphocholine phosphatase 1)
- TBC1D15 (TBC1 domain family member 15)
- DHRS11 (dehydrogenase/reductase 11)
- PLCB3 (phospholipase C beta 3)
- MRAS (muscle RAS oncogene homolog)
- LPCAT3 (lysophosphatidylcholine acyltransferase 3)
- TFCP2 (transcription factor CP2)
- PPM1L (protein phosphatase, Mg2+/Mn2+ dependent 1L)
- CTNNB1 (catenin beta 1)
- CSK (C-terminal Src kinase)
- SPP1 (secreted phosphoprotein 1)
- MRPL20 (mitochondrial ribosomal protein L20)
- PGPEP1 (pyroglutamyl-peptidase I)
- MRPL28 (mitochondrial ribosomal protein L28)
- PDLIM1 (PDZ and LIM domain 1)
- PHB1 (prohibitin 1)
- TEX10 (testis expressed 10)
- YIPF4 (Yip1 domain family member 4)
- ATP2B1 (ATPase plasma membrane Ca2+ transporting 1)
- GALNT3 (polypeptide N-acetylgalactosaminyltransferase 3)
- COL10A1 (collagen type X alpha 1 chain)
- GCDH (glutaryl-CoA dehydrogenase)
- SH3BGR (SH3 domain binding glutamate rich protein)
- PAWR (pro-apoptotic WT1 regulator)
- MRPS27 (mitochondrial ribosomal protein S27)
- APBB2 (amyloid beta precursor protein binding family B member 2)
- MAP2 (microtubule associated protein 2)
- CNDP2 (carnosine dipeptidase 2)
- CA12 (carbonic anhydrase 12)
- EEF1A2 (eukaryotic translation elongation factor 1 alpha 2)
- MRPS9 (mitochondrial ribosomal protein S9)
- AOC3 (amine oxidase copper containing 3)
- GPR107 (G protein-coupled receptor 107)
- TGFB1 (transforming growth factor beta 1)
- MRPS22 (mitochondrial ribosomal protein S22)
- BCS1L (BCS1 ubiquinol-cytochrome c reductase complex chaperone)
- SLC30A7 (solute carrier family 30 member 7)
- DCN (decorin)
- FBN2 (fibrillin 2)
- CD109 (CD109 molecule)
- TMEM119 (transmembrane protein 119)
- SPRYD4 (SPRY domain containing 4)
- MED4 (mediator complex subunit 4)
- PPP2R5E (protein phosphatase 2 regulatory subunit B'epsilon)
- FADS2 (fatty acid desaturase 2)
- PTH1R (parathyroid hormone 1 receptor)
- NDUFAF2 (NADH:ubiquinone oxidoreductase complex assembly factor 2)
- UQCRQ (ubiquinol-cytochrome c reductase complex III subunit VII)
- MDN1 (midasin AAA ATPase 1)
- LARP7 (La ribonucleoprotein 7, transcriptional regulator)
